microRNA set: regulation of macrophage inflammatory protein 1 alpha production (GO:0071640)
Species: Homo sapiens
Database: miEAA, GO Annotations indirect mature

microRNAs (1):
- hsa-miR-34a-5p
